MGI Mammalian Phenotype 2017
Organism: Mus musculus
Source: Enrichr
Each entry lists genes associated with a phenotype.

Lmna, Col1a1, Klf15, Fbn1 (MP:0009871 abnormal aorta tunica adventitia morphology)
Sfrp2, Bhlha9, Smoc1 (MP:0009874 abnormal interdigital cell death)
Ids, Enpp1, Ift140, Mitf, Phex (MP:0009877 exostosis)
Hoxd3, Kmt2a, Tshz1, Hoxb2 (MP:0009879 abnormal arcus anterior morphology)
Twsg1, Ndst1, Foxh1 (MP:0009880 microstomia)
Dlx2, Efnb1, Ccp110, Ptch1 (MP:0009882 absent palatal shelf)
Kdf1, Fgf10, Irf6, Sfn, Fgfr2 (MP:0009884 palatal shelf fusion with tongue or mandible)
Ednrb, Prrx1, Rspo2 (MP:0009898 maxillary shelf hypoplasia)
Hhat, Dlx5, Apaf1, Opa1, Tcof1, Rdh10, Hesx1 (MP:0009901 abnormal frontonasal prominence morphology)
Pgap1, Rdh10, Tfap2a (MP:0009903 abnormal medial nasal prominence morphology)
Cyp51, Ece1, Ift27 (MP:0009905 absent tongue)
Acan, Pthlh, Slc35d1, Creb3l2, Lrp6, Pth1r, Slc27a4, Sim2 (MP:0009908 protruding tongue)
Dlx5, Six1, Mafb (MP:0009913 abnormal hyoid bone greater horn morphology)
Bmp5, Eya1, Dlx5, Satb2, Fgfr1, Hoxa3, Hoxa2, Pbx1 (MP:0009914 abnormal hyoid bone lesser horn morphology)
Akap13, Zfp365, Ptpn22, Eps15, Arhgap17 (MP:0009922 increased transitional stage T1 B cell number)
Rela, Mmp14, Irf2, Cd19, Pbk, Fbn1, Syt7 (MP:0009932 skin fibrosis)
Mc1r, a, Pmel (MP:0009933 abnormal tail hair pigmentation)
Tmem108, Mir124a-1, Pten, Scn1a, Ywhaz, Zfp521, Neurod1 (MP:0009938 abnormal hippocampus granule cell morphology)
Nrp2, Mecp2, Rere, Ctnnb1, Dgkb, Gpt2, Arsg, Zfp521 (MP:0009939 abnormal hippocampus neuron morphology)
Vmn1r49, Trpc2, Gng8 (MP:0009945 abnormal accessory olfactory bulb morphology)
Zeb1, Apc2, Plxnb2, Igf1 (MP:0009946 abnormal olfactory bulb layer morphology)
Ndufs4, Igf1, Tbr1 (MP:0009947 abnormal olfactory bulb external plexiform layer morphology)
Zeb1, Hcn4, Ccdc88a, Pink1, Kirrel3, Tbr1 (MP:0009948 abnormal olfactory bulb glomerular layer morphology)
Reln, Ccdc88a, Dab1, Tshz1 (MP:0009949 abnormal olfactory bulb granule cell layer morphology)
Zeb1, Ccdc88a, Apc2, Plxnb2, Igf1, Tbr1 (MP:0009951 abnormal olfactory bulb mitral cell layer morphology)
Dlx5, Igf1, Tbr1 (MP:0009954 abnormal mitral cell morphology)
Grid2, Sema4c, Ndufs4, Mid1 (MP:0009964 abnormal cerebellum lobule morphology)
Nr4a3, Pou1f1, Csf1, Trib2, Tuba1a, Clcn3 (MP:0009971 decreased hippocampus pyramidal cell number)
Kat6b, Foxg1, Clcn3 (MP:0009974 decreased cerebral cortex pyramidal cell number)
Ireb2, Gjc2, Gnptab, Plp1, Mbp, Bicd2 (MP:0009978 abnormal cerebellum white matter morphology)
Tor1a, Manba, Pikfyve, Trim2, Atg4b, Rora, Slc9a1 (MP:0009979 abnormal cerebellum deep nucleus morphology)
Kcnj6, Apc2, Fyn, Ywhaz, Lyst (MP:0010011 ectopic hippocampus pyramidal cells)
Kit, Mitf, Atp7a, Pax3 (MP:0010016 variable depigmentation)
Morf4l1, Epas1, Th, Abca5, Dnm1l (MP:0010017 visceral vascular congestion)
Epas1, Th, Shc1 (MP:0010021 heart vascular congestion)
Mmut, Hadh, Acads, Sod2 (MP:0010028 aciduria)
Ednra, Foxc2, Hyal2, Ltbp3, Pitx2 (MP:0010030 abnormal orbit morphology)
Lmna, Ptpn11, Eif4h, Raf1 (MP:0010031 abnormal cranium size)
Stip1, THUMPD3-AS1, Ssr3 (MP:0010038 abnormal placenta physiology)
Il6, Entpd5, Tnfrsf12a, Tnfrsf1a, Adamts7 (MP:0010042 abnormal oval cell physiology)
